# frizzled binding

Organism: Homo sapiens
Source: Harmonizome dataset GO Molecular Function Annotations 2023
Set type: molecular function
Association: gene-molecular function associations from curated gene annotations
Measurement: association by literature curation

Interacting selectively and non-covalently with the frizzled (fz) receptor. (Gene Ontology, GO_0005109)

Genes (34):
- BAMBI (BMP and activin membrane bound inhibitor)
- CCDC88C (coiled-coil and HOOK domain protein 88C)
- DVL1 (dishevelled segment polarity protein 1)
- DVL2 (dishevelled segment polarity protein 2)
- DVL3 (dishevelled segment polarity protein 3)
- FZD1 (frizzled class receptor 1)
- FZD7 (frizzled class receptor 7)
- LRP6 (LDL receptor related protein 6)
- MYOC (myocilin)
- NDP (norrin cystine knot growth factor NDP)
- RNF43 (ring finger protein 43)
- RYK (receptor like tyrosine kinase)
- SDCBP (syndecan binding protein)
- SFRP1 (secreted frizzled related protein 1)
- WNT1 (Wnt family member 1)
- WNT10A (Wnt family member 10A)
- WNT10B (Wnt family member 10B)
- WNT11 (Wnt family member 11)
- WNT16 (Wnt family member 16)
- WNT2 (Wnt family member 2)
- WNT2B (Wnt family member 2B)
- WNT3 (Wnt family member 3)
- WNT3A (Wnt family member 3A)
- WNT4 (Wnt family member 4)
- WNT5A (Wnt family member 5A)
- WNT5B (Wnt family member 5B)
- WNT6 (Wnt family member 6)
- WNT7A (Wnt family member 7A)
- WNT7B (Wnt family member 7B)
- WNT8A (Wnt family member 8A)
- WNT8B (Wnt family member 8B)
- WNT9A (Wnt family member 9A)
- WNT9B (Wnt family member 9B)
- ZNRF3 (zinc and ring finger 3)

Link: http://amigo.geneontology.org/amigo/term/GO:0005109
